HP_TRICEPS_WEAKNESS
Homo sapiens, MSigDB 2026.2.Hs, Human Phenotype Ontology

Triceps weakness. A lack of strength in the triceps muscle, which normally is responsible for extending (straightening) the elbow and mediating certain shoulder movements. []

Exact source: HP:0031108

Members (6):
- ADSS1 (adenylosuccinate synthase 1)
- DYSF (dysferlin)
- FBXO38 (F-box protein 38)
- JAG1 (jagged canonical Notch ligand 1)
- MFN2 (mitofusin 2)
- POMT1 (protein O-mannosyltransferase 1)
